# virion attachment to host cell

Organism: Gallus gallus
Source: Gene Ontology annotations
Aspect: biological process
Evidence codes: IEA electronic annotation

The process by which a virion protein binds to molecules on the host cellular surface or host cell surface projection.

Genes annotated directly (1):
- HSP90AB1 (heat shock protein 90 alpha family class B member 1): involved in, IEA

Further genes annotated to more specific terms (2):
GAS6, LRRC15

Identifier: GO:0019062
Synonyms: viral absorption
Parent terms: is a adhesion of symbiont to host cell; part of viral life cycle
Child terms with annotated genes: receptor-mediated virion attachment to host cell (2)
